# proteasome activator complex

Organism: Sus scrofa
Source: Gene Ontology annotations
Aspect: cellular component
Evidence codes: IEA electronic annotation

A multisubunit complex that activates the hydrolysis of small nonubiquitinated peptides by binding to the proteasome core complex.

Genes annotated directly (3):
- PSME1 (proteasome activator subunit 1): part of, IEA
- PSME2 (proteasome activator subunit 2): part of, IEA
- PSME3 (proteasome activator subunit 3): part of, IEA

Identifier: GO:0008537
Parent terms: is a protein-containing complex; part of proteasome accessory complex
